Relations of Homo sapiens ZNF439 in curated interaction databases, through Pathway Commons

ZNF439 interacts with CARD10 (IntAct/BioGRID) [PMID 32296183]; CCNDBP1 (IntAct/BioGRID) [PMID 21516116, 25416956]; CD247 (IntAct) [PMID 24502978]; CEP70 (IntAct/BioGRID) [PMID 25416956]; CLIC6 (IntAct) [PMID 35914814]; CYSRT1 (IntAct/BioGRID) [PMID 32296183]; GMNN (IntAct/BioGRID) [PMID 25416956, 31515488, 32296183]; KRT40 (IntAct/BioGRID) [PMID 25416956, 32296183]; KRTAP1-1 (IntAct/BioGRID) [PMID 32296183]; KRTAP10-1 (BioGRID) [PMID 25416956]; KRTAP10-3 (BioGRID) [PMID 25416956]; KRTAP10-5 (IntAct/BioGRID) [PMID 25416956]; KRTAP10-7 (IntAct/BioGRID) [PMID 25416956]; KRTAP10-8 (IntAct/BioGRID) [PMID 25416956, 32296183]; KRTAP10-9 (IntAct/BioGRID) [PMID 25416956]; KRTAP12-3 (IntAct/BioGRID) [PMID 32296183]; KRTAP4-12 (IntAct/BioGRID/HPRD) [PMID 16189514]; KRTAP5-9 (IntAct/BioGRID) [PMID 25416956, 32296183]; KRTAP9-3 (IntAct/BioGRID) [PMID 32296183]; LMNA (BioGRID) [PMID 24623722, 30419336]; MDFI (IntAct/BioGRID/HPRD) [PMID 16189514, 21516116, 25416956, 32296183]; MTUS2 (IntAct/BioGRID) [PMID 21516116, 25416956, 32296183]; NDEL1 (IntAct) [PMID 31413325]; NOTCH2NLA (IntAct/BioGRID) [PMID 25416956]; PLEKHF2 (IntAct/BioGRID) [PMID 32296183].
ZNF439 interacts with TRIM41 (IntAct/BioGRID) [PMID 32296183].